Set: Amebiasis
Species: Homo sapiens
Database: Enrichr library Rare Diseases GeneRIF ARCHS4 Predictions
Set type: genes associated with a disease
Resource: https://www.ncbi.nlm.nih.gov/gene/about-generif

Genes (200):
ACSL1, ACTR2, ACTR3, ADAM8, ADGRE2, ADORA2A, AMPD3, ANO6, ANXA11, AOAH, AP5B1, APOBR, AQP9, ARAP1, ARHGAP27, ARHGAP31, ARHGEF11, ARHGEF2, ATP13A3, B4GALT5, BACH1, BCL3, C5AR1, CASP5, CCR1,
CCR5, CCRL2, CD274, CD4, CD68, CEBPB, CHMP4B, CHST11, CHST15, CSF2RB, CSRNP1, CTSA, CTSS, CTSZ, CXCL3, CYBB, DENND5A, DHX58, DNM2, EFHD2, EHBP1L1, EHD1, ELF4, ELL, EMILIN2,
FCGRT, FLII, FMNL1, FOSL2, FURIN, GAK, GBP2, GMIP, GNAI2, GNS, GPR84, GRAMD1A, GRN, HCAR2, HCK, HELZ2, HLA-A, HLA-E, ICAM1, IER3, IFNGR2, IGF2R, IL10RA, IL13RA1, IL17RA,
IL1B, IL1RN, IL4R, IL6R, IRAK2, ISY1-RAB43, ITGAX, KCNQ1, KDM6B, KHNYN, KLF13, LAMP1, LAPTM5, LASP1, LCP2, LGALS9, LILRB2, LILRB3, LITAF, LRP10, LYN, MAN2B1, MAP2K3, MAPKAPK2, MCL1,
MGAT1, MOB3C, MPEG1, MSN, MVP, MYH9, MYO9B, N4BP1, NADK, NAMPT, NCF2, NCOA4, NFKB1, NFKB2, NFKBIZ, NINJ1, NOD2, NUCB1, OGFR, OGFRL1, OSCAR, PACSIN2, PFKFB3, PICALM, PIK3AP1,
PIK3R5, PILRA, PIM3, PLAUR, PLEK, PLEKHO2, PPP1R18, PRKCD, PSAP, PTGS2, PTPN1, PTPRE, PTPRJ, RAB35, RAB5C, RAPGEF1, RELB, RIPK1, RNF19B, RPS6KA1, SBNO2, SECTM1, SIGLEC9, SIRPA, SLC15A3,
SLC43A2, SLC6A6, SMAP2, SOCS3, SOD2, SPI1, SPSB1, SQOR, SRC, STAT5A, STAT6, STK40, STX11, STXBP2, SUSD6, TAGLN2, TAP1, TBC1D2B, TCIRG1, TEP1, TGFB1, TGOLN2, THEMIS2, TICAM1, TLN1,
TLR2, TLR4, TLR8, TMBIM1, TMEM127, TNFAIP2, TNFRSF14, TNFRSF1A, TNFRSF1B, TNIP1, TOM1, TPP1, TRAF1, TRAPPC10, TREM1, TRIM25, TYMP, UNC93B1, USP12, VASP, WDR1, WIPF1, ZC3H12A, ZDHHC5, ZNFX1
